Organism: Mus musculus
Source: Alliance of Genome Resources disease annotations
Evidence codes: TAS traceable author statement

Associated genes (5):
- Col17a1 (collagen, type XVII, alpha 1): implicated, TAS (Col17a1<tm1Shzu>) PMID:17322897
- Itgb4 (integrin beta 4): implicated, TAS (Itgb4<tm1Efu>) PMID:8707838
- Lama3 (laminin, alpha 3): implicated, TAS (Lama3<tm1Crt>) PMID:10366601
- Lamb3 (laminin, beta 3): implicated, TAS (Lamb3<IAP>) PMID:9271670
- Lamc2 (laminin, gamma 2): implicated, TAS (Lamc2<jeb>) PMID:20336083

Disease: junctional epidermolysis bullosa non-Herlitz type
A junctional epidermolysis bullosa characterized by skin and mucosal blistering, nail dystrophy or nail absence and enamel hypoplasia and that has material basis in homozygous or compound heterozygous mutation in several genes including COL17A1, ITGB4 and the 3 genes that encode the subunits of laminin-5: LAMA3, LAMB3, and LAMC2. The non-Herlitz type is less severe than the related Herlitz type of junctional epidermolysis bullosa.
Identifier: DOID:0060738
Synonyms: epidermolysis bullosa junctionalis, Disentis type; epidermolysis bullosa junctionalis, non-Herlitz type; epidermolysis bullosa junctionalis, severe nonlethal; generalized junctional epidermolysis bullosa, non-Herlitz type; JEB-nH gen; JEN-nH
Parent terms: is a autosomal recessive disease; is a junctional epidermolysis bullosa
